Organism: Homo sapiens
Source: Harmonizome dataset COMPARTMENTS Text-mining Protein Localization Evidence Scores 2025
Set type: cellular component
Association: protein-cellular component associations from automated text-mining of biomedical literature
Measurement: association by text-mining

Genes (1000):
WDR12, UTP18, PDCD11, RPF2, NOB1, BOP1, GNL2, PWP2, BYSL, RCL1, NSA2, UTP14A, HEATR1, MPHOSPH10, MDN1, BMS1, NMD3, UTP4, RIOK2, FBL, WDR74, UTP3, LTV1, UTP6, UTP20,
FCF1, NOP58, DDX52, TBL3, WDR43, PNO1, RRP9, RRP12, DHX37, NOP14, KRR1, RPL5, MRTO4, UTP15, NOP56, MTREX, PES1, POLI, BUD23, TSR1, WDR36, RPL11, NOL6, WDR3, LSG1,
WDR18, UTP23, NOP53, EBNA1BP2, RRP7A, DHX15, WDR75, WDR46, EMG1, GTPBP4, DDX10, PWP1, PAK1IP1, SNU13, NIP7, DDX49, CEBPZ, URB1, NAT10, NOP2, UTP11, RRS1, MAK16, FTSJ3, DKC1,
RIOK1, NOL11, NOL9, RPS19, RPS14, RPS26, DDX27, HEATR3, RRP15, TRMT112, RPL3, AATF, TSR2, GRWD1, RRP36, EXOSC10, NPM1, UTP14C, UTP25, FTSJ1, ABT1, NHP2, RPL35, RPS3, DNAJC5,
SURF6, RRN3, NOC4L, UBTF, NGDN, TEX10, NVL, C1D, KRI1, XPO1, DDX47, RSL1D1, GPATCH2, RPH3AL, POLR1A, TCOF1, RPL8, SBDS, DIMT1, DDX56, GNL3, PUM3, NOLC1, DIS3, TP53,
NOP10, TMA16, EIF6, RPS24, RPL4, LAS1L, DNTTIP2, RPS15, TXNL4B, DHX8, EFL1, MYC, RPS23, RPS20, RPS6, NOL10, RPL35A, POLR1B, ZDBF2, NXF1, DDX51, RPS9, RRP8, RPS7, RBIS,
RPS10, RPS8, ESF1, MDM2, RPL26, XRN1, DUSP12, POLR1F, RPS17, SLX9, RBM28, PPAN-P2RY11, EXOSC8, RPS5, DNAJC21, ABCE1, RPL12, NOL12, DNAH8, ZCCHC7, NOM1, MYBBP1A, PAICS, TSR3, PDCD2L,
GNL3L, EXOSC5, PELP1, GFM1, RPS2, NOP16, SENP3, RPS29, DDX55, RPL7, RPS28, DDX18, SLCO6A1, RPL29, RPL37, RPL14, RPL27, POLR1E, NIFK, EEF2, RPL23A, BRIX1, RPL18, LSM2, POLR1H,
RPS13, XRN2, RRP1B, FAF1, AK6, PHGDH, FKBP3, EXOSC6, RBM19, RPS27, RPL22, SKIC2, RPL7A, TJAP1, EXOSC1, RPS11, DDX5, RPL6, RNASE7, RPS18, RAN, RPL10L, PDCD2, RPL39, DHX16,
RPLP0, RPS25, RPL36, METTL18, PITX2, POLR1D, NLE1, AFG2B, TENT4A, EIF4A3, CHD7, RAD51, REXO2, CDKN2A, USP36, RBFA, SUMO1, TENT4B, RPL15, H1-8, NUFIP1, RPL21, RSL24D1, CSNK2B, RPL28,
UBA52, RPL41, NOP9, COIL, EIF4G1, MTOR, GAPDH, ZCCHC8, KBTBD8, EIF5B, EXOSC3, PUS7, RPS27A, EXOSC4, H3-4, BAZ2A, NPM3, PA2G4, DDX17, PAPOLB, DHX9, DDX46, CAPN3, PAPOLA, RPS16,
LYAR, NSUN5, RUVBL1, SNRNP200, PAPOLG, ZNF701, RACK1, EIF4A2, AFG2A, CRYBG1, EEF1A1, RPL30, METTL1, PABPC1, FBLL1, PARN, NRDE2, ISG20L2, H3-7, H3-5, SRSF1, H3-3B, EIF4E, EIF1, RPL38,
TIPARP, NOL8, NUP214, PXDNL, THUMPD1, EIF4A1, EXOSC7, PXDN, H3C13, FAU, RPL31, RPS3A, PGK1, PABPN1, URB2, HSPA4, MRPL58, RTCA, TRMT11, RPL19, MAF1, GLE1, SENP5, UPK3BL1, HIVEP1,
RIOK3, RPS27L, ASCC3, RPSA, MRPL15, ELAVL1, POLR1G, RBM27, POTEF, TAF1A, WDR4, CDC14A, ILF3, NUTF2, DCAF13, RPL34, BCCIP, EXOSC9, DDX54, UBE2I, GFM2, TFIP11, MRM1, RPL9, WDR55,
SDAD1, DHX38, MBNL1, CSNK2A3, MRPL35, POLR2H, PHAX, DNAJC2, SRFBP1, TAF1C, RPL18A, HTATSF1, LSM8, GLIPR1L2, DDX24, RPL13A, DCAF4L1, EIF4B, NUP98, PRMT3, DDX42, CALM3, ETS1, RANBP2, PNLDC1,
DROSHA, PIH1D1, EXOSC2, NUP42, LARP1, RPS19BP1, CLCF1, SUPT4H1, BRCA1, HNRNPC, GTF3C1, HSP90AA1, RUVBL2, H2AC19, CALML6, CALML4, CALML3, CALML5, POLR2E, ALKBH8, SUPT5H, TAF1B, H2AC20, DHX33, NOL7,
PRMT5, ZNF287, VCP, CDPF1, MPHOSPH6, TOP1, RPP38, METTL15, U2SURP, H2BC21, SEH1L, SIRT7, CDK1, H1-0, NCBP1, ILF2, YBX3, RPL17-C18orf32, TTF1, MBNL2, SHQ1, HSP90AB1, RBM7, EEF2K, TBL1X,
FUS, HEMK2, ZFC3H1, EIF5, EIF1AD, AKR1C3, RPL27A, THOC2, ERAL1, EFTUD2, POLR2J, IPO5, ETS2, AKT1, NCBP2, POLR2L, GAR1, RPS12, CDC5L, RPL36A, DIS3L, PIN4, BDP1, POLR3K, DDX39A,
HIPK3, HNRNPA1, E2F1, CSNK2A2, RPL10A, HELQ, CTNNB1, PCNA, AGO2, POLR2K, HDAC1, RPS21, ZBTB37, ERI1, EEF1AKMT1, ZNF622, FBF1, UBA2, PIK3C2A, PIK3CA, SYNGAP1, EIF2S2, CLSTN1, SRP54, IPO7,
PIK3CG, EIF3B, PIK3CB, HNRNPDL, ADAR, MRRF, REXO5, ASF1B, RBM34, CCDC86, ADARB1, NLRP2B, RBM47, SPOUT1, XPOT, SKIC3, METTL5, CCDC137, ZNF598, BUD13, RPL23, RPS6KB1, WDR77, PYM1, EEF1AKMT3,
H1-6, PRPF38A, MRM3, CWC22, SLC25A47, TERT, DDX3X, SAMTOR, CETN3, RPAP3, CDK2, NKRF, METTL17, DDX23, TYW2, MMP11, DICER1, PLEKHO2, NEDD8, RPL36AL, SLF1, GTF3A, PPWD1, TLNRD1, MTERF4,
KCNH2, NUP85, SMG6, EEFSEC, SUPT6H, MRPS5, AMER3, PTEN, PRKDC, RPLP1, WDR5, NSUN4, TOP2A, WDR82, NUP88, GPATCH4, METTL6, ECM1, SNRPE, KAT2B, TBP, SRCAP, PPP1CC, INTS2, MBNL3,
LZTS2, SKIC8, CDKN1B, TRMT5, RMP64, KCNF1, NBEAL1, RWDD3, ATM, EEF1D, PPM1G, TARDBP, ZNF236, RBPMS2, HDAC2, CINP, PPP1R8, CCND1, SIRT2, RSAD1, H4C15, MCM5, ZNF277, SMC4, CHEK1,
ALYREF, CCNL2, NRDC, RPS6KB2, ZNHIT3, SLU7, ASF1A, EIF2S3, LGALS4, MRPL16, H6PD, SIRT1, ABCF1, TCHP, DHX57, RNF113A, METTL3, H4C7, TRRAP, UPF3A, PPIL3, HNRNPA2B1, LGALS7B, PRPF31, HNRNPK,
MRPL24, PRPF38B, LRRFIP2, PARP1, ADCY10, YY1, RGPD2, RPS4X, SUPT16H, PRPF3, DDX39B, SRSF2, STIP1, CNOT4, INS, USP21, G3BP1, EIF3I, PRPF19, RPL39L, LIN28B, OR2T5, DDX28, DNAJB1, CYTH2,
DUS1L, H2AX, NUCB1, USB1, RPP40, DDX1, ZCCHC4, ZMAT3, YBX1, MRPL13, EEF1AKMT2, CDC27, RPL22L1, FAXDC2, RAMAC, GTPBP10, RNASE1, CDK4, PIWIL1, SAE1, CHEK2, RANGAP1, HSPE1, RNF4, UPF1,
CDV3, ZFP82, CSNK1D, MRPL49, PIAS4, ICA1L, GLIPR1L1, ANKRD52, TRIM24, EIF3C, SETX, ENY2, CCT6A, NUP54, AZIN1, SEC13, CNOT1, CASC3, TSEN34, NME2, PIWIL4, FANCI, UBE4A, THRAP3, SCAND1,
NSMCE3, HNRNPM, ZFYVE16, TDRD5, HBS1L, ZPR1, LARP6, GATA1, NMUR2, TRMT61A, ZNHIT6, KAT2A, NRAS, MRM2, MTO1, LIN28A, RASL11A, AURKB, CFDP1, XRCC6, TRMT2B, EIF2AK4, ARX, NUP62, EIF4EBP1,
YLPM1, DXO, OLA1, PRMT7, VAT1L, H2AZ1, DGCR8, HDAC3, EIF2S1, JUN, SLBP, GEMIN5, ZNF692, DIS3L2, PCF11, TRIM28, PTBP1, SSRP1, DDX6, TOP2B, GINS4, LUZP4, POLR3E, PKM, PSAT1,
ENO1, NUP155, NUP107, ADA, SNIP1, ENTPD6, DHRS7, BZW2, SF3B3, RANBP3, SERPINA2, DDB1, RPS15A, SRSF4, ESR1, CLPB, STRN3, ZNG1A, SNW1, ESRP1, FOXA3, ZNF322, PEDS1, RDM1, XPO5,
GABARAPL2, CYTH4, POLR2B, SOX2, ZNF689, AHCTF1, PIAS1, MLST8, TSEN54, TM9SF3, SRSF3, RCC1, CDC6, KCNG1, GABARAPL1, TINAG, MRPS16, SENP1, FZR1, LSM4, HNRNPL, INTS8, RB1, EIF3K, CLNS1A,
WRAP53, HDAC8, MMP10, RLN1, MCM7, U2AF1, RPA4, SLC6A4, GUF1, SMARCA4, EIF3J, PSTPIP1, VSIG4, EEF1G, EIF4G2, RIOX2, MED30, EIF4H, WDR6, RPS6KA3, SUMO4, RBM5, NUP160, MIF4GD, PABPC1L,
POU5F1, CCNB1, POLA1, RRAGC, THOC5, AVIL, U2AF2, TEX2, CDCA2, USP39, NUP188, TFB1M, POLR2G, MALSU1, MRPL38, ALG11, RO60, NAB2, TSEN2, PHC3, TRMT2A, NUMA1, FTO, SMARCA2, ADARB2,
TRIM13, NONO, LMO4, XRCC1, GNL1, POLR2F, NXT1, TCP1, RFC5, LMNB1, CASP3, NANOG, MYB, SLC38A3, CDKN2B, ABCC3, PPP1CB, SMIM10, HUWE1, SMC6, NOC3L, DCP2, RPTOR, LSM1, LMNA,
ISYNA1, FASTKD4, MCM3, FGFR1OP2, RIOX1, MIEN1, OR2M4, NOA1, SCAF8, PUF60, AGO1, EP300, DDX19A, STUB1, TDP2, TIA1, LRRC47, TSFM, KGD4, DNMT1, SETD1A, LARS1, BHMT, GATAD1, TOPBP1,
AP3S2, RRM1, DBR1, AAAS, PLRG1, MYCN, FKBP1A, RAD50, ST13, DNLZ, MPHOSPH9, IPO4, NCAPG, EIF3D, CHD1, HDAC9, POLR2A, GSK3B, APAF1, REXO4, RPS6KA1, OR3A2, TBL2, LARS2, GLIPR1,
TGFB1, LMNB2, ECT2, MRPL52, ARHGAP39, METTL14, TAF1D, WEE1, STAT3, DNPH1, PNMA1, KPNA2, BZW1, RPUSD4, POM121C, STXBP4, CDK9, TDP1, KPNB1, USH2A, PRMT1, H2BC12, BCL2, GTF2H5, NFKB1,
PTRH1, LDOC1, ABCA8, KLF4, HMGA2, PUS3, LUC7L, SIKE1, HSPA8, PSMD13, RPL32, DHX30, ATPAF1, CDKN2AIP, TMC6, QKI, SRSF7, MTA3, SMC5, CNOT9, TP53RK, UBE2D2, PIAS3, ZNF569, TANC2,
DHX29, TOP1MT, THOC3, LAMA4, CTDP1, EIF3F, CTCF, ANKUB1, RAD52, PUM1, TPI1, XPC, TMUB1, SNAI1, MTBP, FMR1, PRP4K, GAGE12J, HNRNPA3, RPLP2, SFPQ, HERC2, TAF5L, RPS6KA2, SH2D3A,
RNASEL, RNMT, ERG28, CAPRIN2, PUM2, POLR3D, ALG14, DHODH, PGAM2, MAPK3, THOC6, HIF1A, PCDHA7, SUMO2, THAP12, PSMD8, BUD31, RABIF, PPP4R2, PURA, SNRPG, ZNF629, TFB2M, ZNF763, ZNF501

Gene list: Preribosome
Any complex of pre-rRNAs, ribosomal proteins, and associated proteins formed during ribosome biogenesis. (Gene Ontology, GO_0030684)
Link: http://amigo.geneontology.org/amigo/term/GO:0030684
